# 0610010K14Rik (BPTF associated chromatin complex component 1)

Organism: Mus musculus
Source: TransmiR v3, ChIP-seq

Level 1: binding at a predicted promoter (23):
- mmu-mir-12180
- mmu-mir-6402
- mmu-mir-8097
- mmu-mir-101c
- mmu-mir-6546
- mmu-mir-6995
- mmu-mir-107
- mmu-mir-1199
- mmu-mir-7658
- mmu-mir-12194
- mmu-mir-1970c
- mmu-mir-342
- mmu-mir-126a
- mmu-mir-3474
- mmu-mir-7047
- mmu-mir-331
- mmu-mir-8109
- mmu-mir-5623
- mmu-mir-1b
- mmu-mir-6917
- mmu-mir-8105
- mmu-mir-7657
- mmu-mir-1901

Level 2: binding at a promoter supported by high-throughput data (50):
- mmu-mir-103-2
- mmu-mir-1291
- mmu-mir-151
- mmu-mir-1843b
- mmu-mir-186
- mmu-mir-1893
- mmu-mir-1898
- mmu-mir-1902
- mmu-mir-1931
- mmu-mir-29b-2
- mmu-mir-29c
- mmu-mir-3058
- mmu-mir-3061
- mmu-mir-3068
- mmu-mir-3081
- mmu-mir-3092
- mmu-mir-30c-1
- mmu-mir-30e
- mmu-mir-32
- mmu-mir-5128
- mmu-mir-5709
- mmu-mir-6399
- mmu-mir-6539
- mmu-mir-686
- mmu-mir-6898
- mmu-mir-6914
- mmu-mir-6915
- mmu-mir-6920
- mmu-mir-694
- mmu-mir-6948
- mmu-mir-6958
- mmu-mir-6964
- mmu-mir-6976
- mmu-mir-6991
- mmu-mir-7019
- mmu-mir-7029
- mmu-mir-7041
- mmu-mir-7042
- mmu-mir-7061
- mmu-mir-719
- mmu-mir-744
- mmu-mir-7578
- mmu-mir-760
- mmu-mir-7651
- mmu-mir-7654
- mmu-mir-7659
- mmu-mir-7670
- mmu-mir-8092
- mmu-mir-8104
- mmu-mir-8108
